Organism: Homo sapiens
Source: Harmonizome dataset CTD Gene-Disease Associations
Set type: disease
Association: gene-disease associations by manual literature curation
Measurement: association by literature curation

Genes (190):
MICU1, SLC19A3, CYP2D6, DRD3, PDE8B, DRD2, PRL, HTR2A, SLC22A2, CYP3A4, DRD1, KCNH2, HTR2C, BDNF, ABCB1, HTR1A, FOS, TNF, CAT, CASP3, CYP2C9, BCL2, EGR1, CYP2C19, MAPK1,
BAX, SLC6A4, GAD1, CYP1A2, ARC, MAPK3, POMC, SOD1, NOS2, NR3C1, CYP3A5, IL6, FOSB, TH, CAMK2A, CASP7, ADORA2A, CRH, CREB1, TAC1, NPY, GRIA1, GSTP1, JUN, HRH1,
GRIN2A, DRD4, GAD2, AKT1, GDPD3, AVP, GABRA1, DBH, INS, PENK, HOMER1, GFAP, HMOX1, GSK3B, ASNS, CYP2E1, VEGFA, CDK5, FNDC4, CYP1A1, JUNB, CYP2C8, HMGCS1, ADORA1, NR0B2,
DEPP1, SERPINA3, ACHE, WIPI1, GRIA2, ALDH1A1, RELA, DUSP1, APP, IFNG, KCNJ6, MAPK8, CTNNB1, RELN, CCND1, SOD2, IL1B, ADCY5, OPRM1, MAOA, TP53, GABRG2, NUPR1, GRIN2B, GAL,
EGR2, NGFR, FAS, GRM1, PPP1R1B, PRKCD, GRIN1, GRIK2, INHBE, MAOB, NFKB1, PDYN, HTR7, HTR3A, MTOR, GNAI2, SLC6A3, KCNJ3, ASAH1, GRIA3, NR1I2, CNR1, UGT1A1, CASP9, SERPINI1,
SLC2A3, OXT, TAGLN, GNAS, CXCL1, CYP2A6, LEP, HPN, CES2, MAP2, EFNB3, LHB, KCNN2, ATP2A2, RGS2, GDNF, GOT2, PTGS2, CYP2B6, DUSP6, EGFR, SLC17A7, CALCA, MAPK14, NGF,
SLC17A6, ATP1A1, FADS2, KCNJ5, EIF4EBP1, NCAN, NPPA, LSS, GABRB3, BCHE, SREBF2, EIF2AK3, SLC22A1, CHRM1, GABRD, TRH, AP1S1, NFKBIA, TGFB1, SYN2, MPO, BCL2L1, PPP3CA, DDIT3, HTR1B,
RGS4, RAPGEF4, CDKN1A, ST13, CCL3, PLCB1, PRKCB, LDLR, CCL2, ABCB11, SYT4, GSTM1, FABP1, SIGMAR1, PARP1

Gene list: Basal Ganglia Diseases
Link: http://ctdbase.org/detail.go?type=disease&acc=MESH:D001480
